Organism: Arabidopsis thaliana
Source: Gene Ontology annotations
Aspect: biological process
Evidence codes: IDA direct assay

Genes annotated directly (1):
- AT3G23900 (RNA recognition motif (RRM)-containing protein): acts upstream of or within, IDA PMID:32690890

Further genes annotated to more specific terms (11):
- NIK2 (NSP-interacting kinase 2)
- AT3G28690 (Protein kinase superfamily protein)
- AT4G08850 (Leucine-rich repeat receptor-like protein kinase family protein)
- AT3G59350 (Protein kinase superfamily protein)
- AT2G23950 (Leucine-rich repeat protein kinase family protein)
- NIK1 (NSP-interacting kinase 1)
- AT3G01300 (Protein kinase superfamily protein)
- AT5G15080 (Protein kinase superfamily protein)
- SARK (Leucine-rich repeat protein kinase family protein)
- AT1G53885 (linoleate 9S-lipoxygenase-4 protein, putative (DUF581))
- KNAT3 (homeobox protein knotted-1-like 3)

GO term: response to peptide
Any process that results in a change in state or activity of a cell or an organism (in terms of movement, secretion, enzyme production, gene expression, etc.) as a result of a peptide stimulus.
Identifier: GO:1901652
Parent terms: is a response to chemical
Child terms with annotated genes: response to cytokine (2); cellular response to peptide (9)
